# abnormal lung compliance

Organism: Mus musculus (genes given as human orthologs)
Source: Harmonizome dataset MPO Gene-Phenotype Associations
Set type: phenotype
Association: gene-phenotype associations from phenotyping studies of knockout mice
Measurement: association by various assays depending on phenotype

anomaly in the ability of the lung to distend in response to pressure without disruption, usually expressed as the unit volume of change in the lung per unit of pressure (Mammalian Phenotype Ontology, MP_0002333)

Genes (21):
APOE AQP5 ATP7A CAV1 CBY1 CFTR FBN1 FUT8 GIT2 KL LEPR LTBP4 NCF1 RAB38 RORA SELENON SFTPA1 SFTPB SMPD3 TLR4 TNFRSF1B

Link: http://www.informatics.jax.org/searches/Phat.cgi?id=MP:0002333
